Memory impairment
Homo sapiens, DisGeNET, all sources

UMLS: C0233794
Class: Mental or Behavioral Dysfunction

Score 0.3 or more (44):
- APP (amyloid beta precursor protein)
- MAPT (microtubule associated protein tau)
- PSEN1 (presenilin 1)
- ACHE (acetylcholinesterase (Yt blood group))
- IL1B (interleukin 1 beta)
- SYP (synaptophysin)
- BCL2 (BCL2 apoptosis regulator)
- DRD2 (dopamine receptor D2)
- COMT (catechol-O-methyltransferase)
- AVP (arginine vasopressin)
- HTR1A (5-hydroxytryptamine receptor 1A)
- HTR6 (5-hydroxytryptamine receptor 6)
- SLC6A4 (solute carrier family 6 member 4)
- HRH3 (histamine receptor H3)
- CHRM1 (cholinergic receptor muscarinic 1)
- CHRNA7 (cholinergic receptor nicotinic alpha 7 subunit)
- IGF2 (insulin like growth factor 2)
- NPY (neuropeptide Y)
- SLC6A3 (solute carrier family 6 member 3)
- STAT3 (signal transducer and activator of transcription 3)
- KL (klotho)
- SIGMAR1 (sigma receptor chaperone 1)
- SLC17A7 (solute carrier family 17 member 7)
- CHD1 (chromodomain helicase DNA binding protein 1)
- GABRA5 (gamma-aminobutyric acid type A receptor subunit alpha5)
- GRPR (gastrin releasing peptide receptor)
- HLA-DPB1 (major histocompatibility complex, class II, DP beta 1)
- HTR7 (5-hydroxytryptamine receptor 7)
- INS (insulin)
- LNPEP (leucyl and cystinyl aminopeptidase)
- MDK (midkine)
- MIF (macrophage migration inhibitory factor)
- NQO2 (N-ribosyldihydronicotinamide:quinone dehydrogenase 2)
- PRKN (parkin RBR E3 ubiquitin protein ligase)
- PNOC (prepronociceptin)
- REL (REL proto-oncogene, NF-kB subunit)
- VEGFA (vascular endothelial growth factor A)
- AKAP5 (A-kinase anchoring protein 5)
- MAGI2 (membrane associated guanylate kinase, WW and PDZ domain containing 2)
- GIT1 (GIT ArfGAP 1)
- CALY (calcyon neuron specific vesicular protein)
- SPHK2 (sphingosine kinase 2)
- SLC17A6 (solute carrier family 17 member 6)
- TRPV4 (transient receptor potential cation channel subfamily V member 4)

Score 0.1 to 0.3 (123):
- FMR1 (fragile X messenger ribonucleoprotein 1)
- GRN (granulin precursor)
- IL10 (interleukin 10)
- TLR4 (toll like receptor 4)
- MT-CO2 (mitochondrially encoded cytochrome c oxidase II)
- PIK3CA (phosphatidylinositol-4,5-bisphosphate 3-kinase catalytic subunit alpha)
- PRNP (prion protein (Kanno blood group))
- C9orf72 (C9orf72-SMCR8 complex subunit)
- CP (ceruloplasmin)
- ABCA7 (ATP binding cassette subfamily A member 7)
- FAS (Fas cell surface death receptor)
- CSF1R (colony stimulating factor 1 receptor)
- DNMT1 (DNA methyltransferase 1)
- ATN1 (atrophin 1)
- EIF2B1 (eukaryotic translation initiation factor 2B subunit alpha)
- MYD88 (MYD88 innate immune signal transduction adaptor)
- SCN2A (sodium voltage-gated channel alpha subunit 2)
- EIF2B4 (eukaryotic translation initiation factor 2B subunit delta)
- EIF2B2 (eukaryotic translation initiation factor 2B subunit beta)
- XPR1 (xenotropic and polytropic retrovirus receptor 1)
- PRRT2 (proline rich transmembrane protein 2)
- APOE (apolipoprotein E)
- ARSA (arylsulfatase A)
- BDNF (brain derived neurotrophic factor)
- BMPR1A (bone morphogenetic protein receptor type 1A)
- C4A (complement C4A (Chido/Rodgers blood group))
- CASP3 (caspase 3)
- CLCN1 (chloride voltage-gated channel 1)
- CCR1 (C-C motif chemokine receptor 1)
- DLG4 (discs large MAGUK scaffold protein 4)
- ECM1 (extracellular matrix protein 1)
- FGF14 (fibroblast growth factor 14)
- GJB2 (gap junction protein beta 2)
- GRIN2B (glutamate ionotropic receptor NMDA type subunit 2B)
- MSH6 (mutS homolog 6)
- HLA-B (major histocompatibility complex, class I, B)
- HLA-DQB1 (major histocompatibility complex, class II, DQ beta 1)
- IL12A (interleukin 12A)
- KCNQ2 (potassium voltage-gated channel subfamily Q member 2)
- KCNQ3 (potassium voltage-gated channel subfamily Q member 3)
- KRAS (KRas proto-oncogene, GTPase)
- EPCAM (epithelial cell adhesion molecule)
- MEFV (MEFV innate immunity regulator, pyrin)
- ATXN3 (ataxin 3)
- MLH1 (mutL homolog 1)
- MME (membrane metalloendopeptidase)
- MSH2 (mutS homolog 2)
- MT-CO1 (mitochondrially encoded cytochrome c oxidase I)
- MT-CO3 (mitochondrially encoded cytochrome c oxidase III)
- MT-ND1 (mitochondrially encoded NADH dehydrogenase 1)
- MT-ND4 (mitochondrially encoded NADH dehydrogenase 4)
- MT-ND5 (mitochondrially encoded NADH dehydrogenase 5)
- MT-ND6 (mitochondrially encoded NADH dehydrogenase 6)
- MT-TF (mitochondrially encoded tRNA phenylalanine)
- MT-TH (mitochondrially encoded tRNA histidine)
- MT-TL1 (mitochondrially encoded tRNA leucine 1 (UUA/G))
- MT-TQ (mitochondrially encoded tRNA glutamine)
- MT-TS1 (mitochondrially encoded tRNA serine 1 (UCN))
- MT-TS2 (mitochondrially encoded tRNA serine 2 (AGU/C))
- MT-TT (mitochondrially encoded tRNA threonine)
- MT-TW (mitochondrially encoded tRNA tryptophan)
- NAGLU (N-acetyl-alpha-glucosaminidase)
- NOTCH3 (notch receptor 3)
- PAH (phenylalanine hydroxylase)
- PDGFB (platelet derived growth factor subunit B)
- PDGFRB (platelet derived growth factor receptor beta)
- PMS1 (PMS1 homolog 1, mismatch repair system component)
- PMS2 (PMS1 homolog 2, mismatch repair system component)
- POLG (DNA polymerase gamma, catalytic subunit)
- PRKAR1B (protein kinase cAMP-dependent type I regulatory subunit beta)
- PRKCG (protein kinase C gamma)
- PSAP (prosaposin)
- PSEN2 (presenilin 2)
- ALDH18A1 (aldehyde dehydrogenase 18 family member A1)
- RPS20 (ribosomal protein S20)
- ATXN1 (ataxin 1)
- SCN8A (sodium voltage-gated channel alpha subunit 8)
- SIM1 (SIM bHLH transcription factor 1)
- SLC20A2 (solute carrier family 20 member 2)
- SORL1 (sortilin related receptor 1)
- SPAST (spastin)
- SPG7 (SPG7 matrix AAA peptidase subunit, paraplegin)
- STAT4 (signal transducer and activator of transcription 4)
- VAMP1 (vesicle associated membrane protein 1)
- TGFBR2 (transforming growth factor beta receptor 2)
- TNF (tumor necrosis factor)
- TYROBP (transmembrane immune signaling adaptor TYROBP)
- VCP (valosin containing protein)
- KLRC4 (killer cell lectin like receptor C4)
- CDK13 (cyclin dependent kinase 13)
- SQSTM1 (sequestosome 1)
- EIF2B3 (eukaryotic translation initiation factor 2B subunit gamma)
- EIF2B5 (eukaryotic translation initiation factor 2B subunit epsilon)
- TMEM94 (transmembrane protein 94)
- GNE (glucosamine (UDP-N-acetyl)-2-epimerase/N-acetylmannosamine kinase)
- SLC25A13 (solute carrier family 25 member 13)
- STUB1 (STIP1 homology and U-box containing protein 1)
- TOMM40 (translocase of outer mitochondrial membrane 40)
- AFG3L2 (AFG3 like matrix AAA peptidase subunit 2)
- FAN1 (FANCD2 and FANCI associated nuclease 1)
- VPS13A (vacuolar protein sorting 13 homolog A)
- CAMTA1 (calmodulin binding transcription activator 1)
- BACE1 (beta-secretase 1)
- CHMP2B (charged multivesicular body protein 2B)
- MLH3 (mutL homolog 3)
- STRN4 (striatin 4)
- REEP2 (receptor accessory protein 2)
- ERAP1 (endoplasmic reticulum aminopeptidase 1)
- ADA2 (adenosine deaminase 2)
- TREM2 (triggering receptor expressed on myeloid cells 2)
- UGT1A1 (UDP glucuronosyltransferase family 1 member A1)
- TMEM106B (transmembrane protein 106B)
- TWNK (twinkle mtDNA helicase)
- JPH3 (junctophilin 3)
- MYORG (myogenesis regulating glycosidase)
- SEMA4A (semaphorin 4A)
- FKRP (fukutin related protein)
- POFUT3 (protein O-fucosyltransferase 3)
- HGSNAT (heparan-alpha-glucosaminide N-acetyltransferase)
- IL23R (interleukin 23 receptor)
- ACSF3 (acyl-CoA synthetase family member 3)
- UBAC2 (UBA domain containing 2)
- IL12A-AS1 (IL12A antisense RNA 1)

Score below 0.1, mostly text-mined (596):
GSK3B, NFE2L2, CNR1, ESR1, HCRT, IL6, CAT, CREB1, SNCA, SUCLA2, CHRNA4, CTSB, DYRK1A, MAPK1, PVALB, RAC1, ST3GAL4, CDK5, CHAT, EPHB2, EPO, GABPA, GFAP, GRM5, NGF,
MAPK3, MAPK8, PTEN, PTGS2, EHMT1, PERCC1, ADRA2B, AKT1, CASP1, CAV1, CNR2, CTNNB1, GCG, GPX1, GRIA1, LEP, PPARG, PTPA, RELN, SOD1, LGI1, ITM2B, SIRT1, MCIDAS, AGT,
ALOX5, BRCA2, CALB1, CASP6, CDH1, CRK, MAPK14, CSF2, DLG2, ESR2, FANCD2, PTK2B, GAD1, NR3C1, HDAC1, HMGB1, HOXD13, IGF1, LAMC2, MECP2, NGFR, PIK3CB, PIK3CD, PIK3CG, POMC,
PRKAA1, PRKAA2, PRKAB1, S100A9, S100B, TH, TRPV1, AIMP2, ANP32A, PDE5A, HDAC3, APLN, GRAP2, AHSA1, PPARGC1A, WWC1, SMUG1, RNF19A, POLDIP2, ACKR3, PTPN5, FNDC5, MTCO2P12, ABCA1, ACTB,
ADORA2A, ADRA1A, AGTR1, BIN1, APOA1, ATF4, BCHE, BRS3, SERPING1, CDK9, CHRNB2, CLU, CREBBP, CRHR1, CYBB, DAPK1, DRD1, EDNRA, EIF4E, GLP1R, GLUL, GPR42, GRIN2A, HDAC2, HRES1,
HSD11B1, HTR2A, HTR4, IDE, IFNG, IL1A, KCNK2, LCN2, KMT2A, NR3C2, NFKB1, NT5E, NTRK2, NR4A2, PDE4A, PHF1, PLD1, PPP5C, PPT1, PRKCA, PRKCD, PRKG1, PTGS1, OPN1LW, CCL11,
SMPD1, SSTR4, STAT1, SYN1, TAC1, TLR2, SLC30A3, RIPK1, CDK5R1, LPAR2, MSC, CARTPT, HDAC4, DEAF1, KAT5, CXCR6, OGA, CPLX1, BTG3, TPPP, KLK8, CRTC1, TARDBP, TMED9, PAG1,
PCBP4, KIF17, NLRP3, NPAS4, MIR132, ZGLP1, ADA, ADAM10, ADCYAP1, PARP1, AGER, AHR, AKT2, ALOX15, ANK3, APC, STS, ARSD, ATP2A1, CCND1, BHMT, BMP1, BRCA1, KLF9, C3AR1,
C5AR1, DAGLA, CACNA1C, CAMK4, CAPN1, CAPN2, CASP2, CCNA2, ENTPD1, CD40, CD44, CD74, LRBA, CETN1, CHD2, CHI3L1, CHRNA2, CCR3, CNTF, CORT, CPA1, CPE, CPT1A, CSF1, CSF3,
CSN2, CTF1, CCN2, CTSK, CUX1, CX3CR1, CYP1A2, CYP1B1, ACE, DCX, DECR1, CFD, DIO3, DNAH8, DNMT3A, DPP4, DPYSL2, RCAN1, EDN1, EGR1, SLC29A1, STX2, ERBB4, EZH2, FKBP5,
FOXM1, FOLH1, MTOR, FUS, FYN, GABRA2, GDI1, GH1, GIP, GJA1, FFAR1, GPT, GPX4, GRIA2, GRIN1, GRM2, GRM3, GRP, GSTM1, GSTT1, GUCY2C, HTT, NRG1, HIF1A, UBE2K,
HIVEP2, NR4A1, HNF4A, PRMT2, HSD11B2, IAPP, IDS, IFNB1, IGFALS, IGFBP7, IL1RN, IL3, IL4, CXCL8, IL17A, ILK, ING1, INPPL1, INSR, IRAK1, IRS1, ITGAM, ITGB2, ITPR1, KCNA1,
KCNJ11, KNG1, LAG3, LBR, LGALS1, LGALS3, LGALS4, SMAD2, MAOB, MAP2, MATK, MIP, AFF1, MOG, MPO, MPZ, MTR, RNR2, NUBP1, NEFM, NFIA, NFIB, NFIC, NFIX, NOS1,
NOS2, NOS3, NPPA, NRGN, NTF3, NTRK1, NUCB2, OAT, OPRM1, PAEP, PAM, PAX6, PCSK1, PDE2A, PDE4B, PDE4D, PDE1B, PDK1, CFP, PIK3R1, PKM, PLA2G4A, PLAT, PLD2, PLEK,
PPARA, PPARD, PRCP, PRKCB, MAP2K7, EIF2AK2, PROP1, PROS1, PRTN3, PSMC6, PTPN1, PTPN4, PTPRC, PTPRG, PTPRZ1, RAF1, RAP1GDS1, RARA, RARRES2, RBBP4, RBP1, REN, REST, RHO, RPS6KA3,
RPS6KB1, RYR2, S100A1, SORT1, S100A10, CLEC11A, CCL2, CCL3, CX3CL1, SDHD, SHBG, SIM2, SLC1A2, SLC6A7, SLC8A3, SLC18A3, SNAP25, SPP1, SPRR2A, SRPK2, STAT5A, STAT5B, CDKL5, STX1A, TACR1,
TCN1, TERT, TFAM, NR2F1, TGFB1, THRA, TIAM1, TJP1, TLE1, TNFRSF1A, TP53, TPM3, TRPC1, TRPM2, TSN, TTC3, TUBA4A, TXN, UBB, UBE2B, VGF, WNT1, PICALM, PLA2G6, OFD1,
TP63, BECN1, MBTPS1, TNFRSF6B, CDKL1, SYNJ1, ARHGEF7, EIF2S2, ENDOU, SELENBP1, KALRN, HIP1R, SLC16A7, TGM5, ADIPOQ, NTN1, GSTO1, EIF2AK3, HOMER1, SLC25A27, NR1D1, CLOCK, NCOR1, HDAC9, ARHGAP32,
FRMPD4, SV2A, AKT3, HDAC6, RANBP9, MPHOSPH6, KCNMB2, IGSF6, RACK1, RAPGEF3, ARID3B, TXNIP, TNFSF13B, NES, CPLX2, LILRB1, NMU, STIP1, COPS5, RAPGEF4, WDHD1, AKAP13, NLRP1, NLGN1, SHANK2,
DKK1, ARC, SYNM, NCSTN, ZDHHC17, SIRT3, TRAM1, CDK20, CADM1, PANX1, QPCT, NECTIN3, SLC17A5, DISC1, MAT2B, REM1, FLVCR1, PYCARD, TBK1, SNX8, EEF2K, UBQLN2, NRBF2, KCNIP3, HP1BP3,
SHANK1, ASCC1, TMED7, PRLH, GAL, ADIPOR1, APH1A, SDF4, AADAT, CALML5, KCNK10, GPR85, DGCR8, CCHCR1, PGPEP1, HEATR3, RCBTB1, SLF2, VPS35, HDAC8, NSFL1C, APMAP, NDRG2, SLC12A5, LRFN2,
KIDINS220, NUFIP2, NGB, NLRC4, SNX6, LRRC4, CPEB1, PINK1, LIN28A, RNF34, COASY, TMX1, ELOVL3, DTNBP1, NTNG2, TTBK1, LINGO1, ATCAY, YWHAZP5, SLC39A13, PLXNA4, FTMT, TXNRD3, ESCO1, GRIN3A,
LRG1, EXOSC6, SLCO6A1, TAAR1, HT, C1orf52, PPM1K, OPN5, STH, NEAT1, GOLGA6A, NUP43, TICAM2, GSTK1, MIR106B, MIR107, MIR134, MIR137, MIR142, MIR146A, MIR155, MIR19B1, MIR204, MIR206, MIR223,
MIR23A, MIR27A, MIR29C, MIR34A, MIR34C, EIF2AK4, MIR335, TRIM72, MIR383, MIR448, MIR501, NPS, NCF1, SFTPA1, H3P37, CCR2, TMED7-TICAM2, ECT, LINC02210-CRHR1, H3P30, H3P40
